Gene list: natively
Species: Homo sapiens
Database: Harmonizome dataset GeneRIF Biological Term Annotations
Set type: biological term
Association: gene-biological term associations from literature-supported statements describing functions of genes
Measurement: association by literature curation

Genes (23):
FEZ1 CDK2AP1 MYBPC2 SCG5 RABEP1 TRPM2 GRK2 PRNP PEX5 DMTN SNCA DNAJB1 NEUROG1 KCNH1 APP IL4 CDSN TP53 TSHR SVIL HSPA4 IAPP APBB1
